ZNF394 (zinc finger protein 394)
Homo sapiens, ChEA3 tissue library, cervix

Content: genes co-expressed with the factor in samples of this tissue

Co-expressed genes (300):
SLA2, RPL7AP65, AP000662.9, BEST1, MTND1P9, RPL29P14, CTC-571O20.1, RP11-5P18.1, MRPL53P1, TUBB1, PABPC1P1, RPS20P21, RP11-98D18.7, PARP8, MYL6BP1, RP11-744K17.8, RP13-488H8.1, RP11-478H13.4, RP11-745A24.1, BTBD18, RPS15AP11, RP11-22C8.1, ZMYND19P1, DPRXP1, RP11-479I16.2,
RP11-779O18.2, HIGD1AP13, ST7L, PDE12, RP11-1017G21.3, JMJD6, P2RX5-TAX1BP3, TTLL9, RP11-757C15.4, THRSP, CYCSP2, MOCS3, CHRNG, RPL23AP30, SEBOX, RP11-333E13.2, SLC10A1, ARL10, KLF4P1, ZSCAN25, CH17-38B12.4, NUP210L, RRP8, RP1-128O3.5, RP11-474L11.5,
FTLP8, RP11-63K6.1, AC019206.1, ZNF530, COX6CP1, HYPK, TMOD4, CA14, MRPS10P1, AC073063.10, EIF1AD, RP13-122B23.9, RP11-286N22.8, AC010522.1, LL0XNC01-138C3.2, CATSPERH, KRT18P31, CRIPTOP2, RPL21P121, NIFKP9, RP11-430L17.1, ATP6V0E1P1, RP11-244E17.1, PRR13P2, LEAP2,
RP11-760D2.12, RP11-109N23.5, NUCLEOLINP1, SLC6A14, H4C15, SLC25A44, ELOCP28, RP11-71H17.1, DNM1P38, RP3-522J7.5, AC073065.3, WDR38, ZC3H12A, TIMM10B, RP11-466G12.3, ZNF79, ZNF597, AC012314.19, AC073072.1, RP11-779O18.4, RPL7P30, GGCX, NENFP1, DOC2GP, RP11-345I18.1,
RP11-697E2.6, CTC-308K20.4, AC109631.1, ZKSCAN5, HNRNPA3P9, SYS1, MYT1L, RP11-680G24.4, RP1-261D10.1, KLB, METTL23, FAM86B3P, DRC9, RPL31P52, AC004980.7, CAND2, AC011380.8, OR7E18P, DUSP4, C1orf56, MED9, SLC2A3P4, DNAJC7, RPL31P47, RP11-792A8.3,
RPL29P2, FAM180B, NDUFB1P1, H4C7, MLLT11, AL365181.1, SENP3-EIF4A1, ALOX12, ARC, TTC21A, CIMAP1A, RBM4, RPL3L, IRF1, BEST4, AC138744.2, ISG20L2, TMCO2, RP11-200A13.3, ZNF669, GARIN4, CRIPTOP7, FOXC2, GABPB1, TMEM145,
TGIF1, H2BC16P, RP11-117N2.2, KRT18P7, STK16, MPLKIP, RP11-667M19.4, NFKBIE, PTGDR2, GNG7, FOXL1, RP11-392O18.2, GMEB1, H1-12P, KCNJ18, RP11-65N13.6, ICE2P1, LLPH, NUAK2, GOLGA1, C12orf76, TTLL13, CTD-2301A4.1, SH2D2A, DQX1,
C10orf55, DUSP1, RILPL2, ZNF304, AC011406.2, RPL7AP6, TIGD6, ZNF576, ZNF408, MED26, CTD-2623H2.7, LARP1P1, RP11-59D5__B.3, RPS26P43, RP11-295P9.2, KLF3P2, RP11-203M5.6, MCCD1, AC018867.1, RP11-201O14.2, TMEM190, ZNF426, ARHGAP30, ABLIM2, TRMT10B,
AC107081.1, TMEM212, TPH2, CIDECP1, AC008759.1, OR8B9P, SURF1, RP11-1109M24.12, THAP2, IFITM9P, CENPL, RP11-613C6.4, PRR3, NPM1P19, KYNUP2, SPRYD4, RP11-574K11.27, RP11-397P13.6, ASTL, RP11-172F4.2, RP11-505K9.3, CTC-370J7.1, NKIRAS2, MTCO3P29, EGR1,
AC242988.1, TMEM138, CLDN19, PPIHP1, POLR2J3, TP53TG5, GARIN5B, CTD-2522B17.8, AC083855.5, AP001187.11, CABLES2, NTRK1, LEKR1, COX19, TMEM95, CH17-472G23.2, OPRD1, RPL31P60, RP11-200A13.1, ADAM24P, RP11-305E17.4, INPP5D, PPP1R26P1, RP11-408I18.9, ARRDC3,
DNAJC30, TRPM3, MARCHF10, RP11-789L4.1, BRF2, AC093826.1, RAB41, MIP, RP11-548K12.4, AC004824.1, AC004824.2, FSHR, RP11-422P24.9, AC004980.10, RP11-173M1.5, AK3P5, GNB3, TRIM73, RP1-138A5.2, CSTF2T, ZNF549, SPATA33, LINC03040, RP11-365D23.2, RP11-864G5.7,
RP11-366I13.3, KCNJ12, RPS16P5, B3GALT4, GSTO2, ZNF814, RP11-480D4.4, PTCD1, LSM8, TMPOP2, TDRD10, DNAAF1, CTD-2010I16.1, MTND5P28, CYCSP52, MTND3P23, ZNF789, USP49, RP11-677M14.6, MECOM, FEM1A, ITIH1, WDR83, TPI1P2, PCDHB13
